GO term: positive regulation of TORC1 signaling
Species: Danio rerio
Database: Gene Ontology annotations
Description: Any process that activates or increases the frequency, rate or extent of TORC1 signaling.
Identifier: GO:1904263
Synonyms: positive regulation of TORC1 signal transduction; up regulation of TORC1 signal transduction; up regulation of TORC1 signaling; up-regulation of TORC1 signal transduction; up-regulation of TORC1 signaling; upregulation of TORC1 signal transduction
Parent terms: is a positive regulation of TOR signaling; is a regulation of TORC1 signaling
Regulates: positively regulates TORC1 signaling
Aspect: biological process
Evidence codes: IBA biological aspect of ancestor; IEA electronic annotation; ISS sequence or structural similarity

Genes annotated directly (5):
- lamtor4 (late endosomal/lysosomal adaptor, MAPK and MTOR activator 4): involved in, ISS
- rragcb (Ras-related GTP binding Cb): involved in, IBA; IEA
- rragd (ras-related GTP binding D): involved in, IBA; IEA
- slc38a9 (solute carrier family 38 member 9): involved in, ISS
- wdr24 (WD repeat domain 24): involved in, ISS; IBA; IEA

Genes annotated directly: involved in, IBA (6):
- otud5a (OTU deubiquitinase 5a)
- otud5b (OTU deubiquitinase 5b)
- pim2 (Pim-2 proto-oncogene, serine/threonine kinase)
- stambpl1 (STAM binding protein-like 1)
- waca (WW domain containing adaptor with coiled-coil a)
- wdr59 (WD repeat domain 59)

Genes annotated directly: involved in, ISS; IBA (5):
mios, lamtor2, lamtor3, seh1l, gpr137ba
